Organism: Mus musculus
Source: Alliance of Genome Resources disease annotations
Evidence codes: IEA electronic annotation

Associated genes (1):
- Hs6st1 (heparan sulfate 6-O-sulfotransferase 1): implicated via orthology, IEA based on HS6ST1 (Hsa)

Disease: hypogonadotropic hypogonadism 15 with or without anosmia
A hypogonadotropic hypogonadism that has material basis in mutation in the HS6ST1 gene on chromosome 2q14, sometimes in association with mutations in other genes.
Identifier: DOID:0090075
Synonyms: HH15
Parent terms: is a autosomal dominant disease; is a hypogonadotropic hypogonadism; is a Olfaction Disorders
